Compound: mitotane
Species: Homo sapiens
Database: DSigDB
Evidence: PubChem bioassay activity

Targets (9):
- NR3C1 (nuclear receptor subfamily 3 group C member 1): Potency 10.6822 uM; Potency 27.5391 uM
- TACC3 (transforming acidic coiled-coil containing protein 3)
- ESR1 (estrogen receptor 1): Potency 6.0012 uM; Ratio Potency (uM) 7.55501 uM; Potency 7.6959 uM; Potency 8.4127 uM
- ATM (ATM serine/threonine kinase): Potency 28.1838 uM
- NFE2L2 (NFE2 like bZIP transcription factor 2): Potency 66.8242 uM
- KCNK3 (potassium two pore domain channel subfamily K member 3)
- KCNH2 (potassium voltage-gated channel subfamily H member 2): Potency 5.6234 uM; Potency 31.6228 uM
- ARNT (aryl hydrocarbon receptor nuclear translocator)
- NR1I2 (nuclear receptor subfamily 1 group I member 2): Potency 31.6228 uM
